retinitis pigmentosa 28
Homo sapiens, GenCC gene-disease validity submissions

Identifier: MONDO:0011630

Genes (1):
- FAM161A (FAM161 centrosomal protein A): strong (autosomal recessive, Labcorp Genetics (formerly Invitae)) PMID:10507729 PMID:20705278; definitive (autosomal recessive, G2P) PMID:10507729 PMID:20705278; strong (autosomal recessive, PanelApp Australia) PMID:20705278 PMID:20705279; definitive (autosomal recessive, Natera)
